Organism: Homo sapiens
Source: ChEA3 tissue library, innate immunity
Content: genes co-expressed with the factor in samples of this tissue

Co-expressed genes (300):
FMO9P, BLK, CGA, RP11-777J24.1, NAPSA, UNGP1, KASH5, ASB16, SLC22A11, ANKRD23, RP13-93L13.2, IKZF3, FLG2, MLYCD, DAOA, WTAPP1, ATP5MGP3, MS4A1, RP11-369K16.1, ZNF962P, RP5-828K20.1, SLIRP-OT1, RPL21P106, RP11-93O14.1, RP1-207H1.2,
ELOCP20, RP11-1360M22.2, RP11-810K23.6, AC104978.1, ADAM6, NUDT22, MTCO2P33, RAD1P2, ELOCP28, SAMD11P1, RP11-673D15.7, RPS16P5, RP11-58K22.2, GINS3, CYP27C1, TNPO1P2, ENPP7P6, TNPO1P3, MTND4LP30, RP4-535B20.2, LMAN1L, TCEA1P4, BTBD7P1, ZNF488, RPS26P47,
RP11-950K24.2, NOX4, RP11-468E2.6, UBA52P5, AC098614.2, FANCC, ZNF355P, RP11-216N14.7, RPS7P7, GAPDHP42, LINC03042, ILDR1, LBX2, IL3, RP11-3D23.1, CBLN4, DUSP18, RPL18AP15, OLFML1, RPL30P11, TRAF6P1, AP002884.2, IGKV4-1, RP11-355O1.7, RP11-553N16.1,
SEL1L2, SSX7, IGKJ2, RP11-643G16.4, MOBP, DCDC1, SNX31, MTCO3P21, DNAH8, CENPCP1, RPS11P7, PODNL1, RP11-6L6.2, CCNP, IGHJ2, PTCD2, PIN4P1, ZNF683, LURAP1, MKRN2OS, XXBAC-BPG181B23.6, RHOXF2, LIAS, PPP1R3G, PPP1R2P1,
RP11-386I23.1, ZPBP2, CYP3A43, CCDC141, RERG, CTB-133G6.1, H4C16, ZBTB8OSP2, EEF1DP2, NTAN1P2, ADAMTS7P4, RDH16, MAB21L4, CTC-421K24.1, SHC1P2, PSORS1C1, SRP54-AS1, RP3-393P12.1, FOXI3, AC007040.11, FRMPD2, PEX11G, RP11-894J14.5, PON1, FCRLA,
GRAP2, DET1, RP11-123C21.2, SOX30, RP11-365F18.3, PROM2, IGHJ4, MUC15, CHMP1B2P, PRKXP1, RP11-646I6.3, CCT8P1, LECT2, RP11-118H4.1, FAM9B, ASB4, RPS10P14, RP11-407P18.1, MPV17L2, GDF5-AS1, PEX11B, CTD-3035D6.1, BPIFB1, NIPSNAP3B, RP11-308D16.2,
ZNF252P, GTF2IP11, SCNN1G, AL049794.1, LINC00933, SOWAHD, CTD-2026D20.3, RGSL1, MFSD2B, MTND1P10, LPIN3, CTD-2583A14.11, CCL28, MEIKIN, CABP1, RPS18P9, RP11-567M21.3, SHLD1, GOLGA2P11, RP11-217O12.1, PMCHL1, ALOX12, ANKUB1, SPDYE21, ANKRD36BP1,
RPA1, RP11-244J10.1, RP11-551L14.4, CD300LG, RPS2P45, CENPC, CLUHP3, DMKN, C6orf163, IGHV4-34, TSSK6, CATSPER2P1, DYNC1I1, ABHD6, LRRTM4, RP11-313J2.1, CATIP, SLC7A13, IGKC, CD19, TEX15, RP11-80N2.2, RP11-440D17.1, TUBB4BP5, RP11-101B14.4,
RP11-275O4.4, ENPP7P8, SLC35F4, C1orf167, RP11-466F5.6, AL365202.1, ABCD2, RP11-244E17.1, CD79B, HELQ, AL353662.1, RP4-701O16.5, AC009491.1, AL133475.1, CYP2C60P, IGLV3-26, RP11-369J21.11, RP11-716D19.1, IGLL4P, CTD-2151A2.3, RP11-363G10.3, KRTAP19-6, RP11-82O2.2, COX6CP5, DEFB106A,
ABC12-47043100G14.2, AC005042.1, AC005176.1, AC006499.9, AC007322.5, AC008622.1, AC008641.1, AC009121.1, AC009947.5, AC010086.5, AC010141.8, AC010518.2, AC011380.1, AC012363.1, AC015818.6, AC016734.1, AC017019.1, AC018902.1, AC022210.1, AC026449.1, AC055866.1, AC069499.1, AC073130.2, AC087499.8, AC091304.1,
AC098784.1, AC104581.1, AC105009.1, AC126407.1, AC137675.1, AL049872.1, AL135842.1, AL138751.1, AL158839.1, AL356135.1, AP001506.1, AP001888.1, BPY2DP, BRK1P2, BTG4P1, CDY11P, CDY19P, CDY8P, CH17-184J24.2, CH17-184J24.3, CH17-184J24.4, CH17-184J24.5, CH17-220P3.1, CH17-220P3.2, CH17-220P3.3,
COX6B1P7, CR759815.1, CR847794.1, CT476828.1, CT476828.10, CT476828.12, CT476828.13, CT476828.14, CT476828.15, CT476828.16, CT476828.17, CT476828.18, CT476828.19, CT476828.2, CT476828.23, CT476828.24, CT476828.25, CT476828.3, CT476828.4, CT476828.6, CT476828.7, CT476828.8, CT476828.9, CTD-2026D23.1, CTD-2031P19.4

Transcription factor: NAIF1 (nuclear apoptosis inducing factor 1)
